Organism: Macaca mulatta
Source: Gene Ontology annotations
Aspect: biological process
Evidence codes: IEA electronic annotation

Genes annotated directly (2):
- SCARF1 (scavenger receptor class F member 1): involved in, IEA
- GRN (granulin precursor): involved in, IEA

GO term: positive regulation of axon regeneration
Any process that activates, maintains or increases the rate of axon regeneration.
Identifier: GO:0048680
Synonyms: up regulation of axon regeneration; up-regulation of axon regeneration; upregulation of axon regeneration
Parent terms: is a positive regulation of response to external stimulus; is a regulation of axon regeneration; is a positive regulation of neuron projection regeneration; is a positive regulation of response to wounding
Regulates: positively regulates axon regeneration
